Relations of Homo sapiens NAPG in MSigDB transcription factor motif sets, through Pathway Commons

NAPG has its expression controlled by NRF1; TP53.